UPCI:SCC075
Homo sapiens, Enrichr library Tissue Protein Expression from ProteomicsDB

Set type: proteins with high abundance in a cell line or tissue by mass spectrometry
Resource: https://www.proteomicsdb.org/

Genes (301):
ABCC5, ABCG5, ACE, ACOT8, ACTL7B, ACVR2A, ADAMTS8, ADCK1, ADCK5, ADGRE5, AGPAT5, AIG1, AKAP8L, ALDH1A2, ALG1, ALG6, ALS2CL, AMPD1, ARHGEF2, ATXN10, AUP1, AXIN2, AXL, AZI2, B9D2,
BATF2, BCL6B, BEND2, BMP2K, BRD2, BRD3, BTAF1, C1QL1, C1QTNF12, C5orf52, CABP7, CACNA1F, CACNA1I, CAMK2B, CCDC57, CCNB1, CCNQ, CDR2, CDS2, CEP164, CERS5, CFAP410, CHCHD6, CIP2A, CKLF,
CLDN9, CLK1, CLRN2, CMTM2, CNNM1, COQ8B, CORIN, CSNK1G3, CTAG1A, CTAG2, CTR9, CUL1, CYP2S1, DCAF7, DDIT3, DDX11L8, DEFB112, DERL2, DIMT1, DLL3, DNAJC30, DOCK2, DOCK5, DPPA3, DPY19L1,
DTX1, DYNC2H1, DYNLT5, EID2, EIF2AK1, EMX1, EPHA7, EPHB6, ERFE, ESAM, ETV5, FADS1, FAM182A, FAM186A, FAM194C, FANCL, FASTK, FBXL17, FBXO15, FGF21, FGFR2, FIBCD1, FITM2, FOXO1, FOXQ1,
FYN, G6PC3, GFRAL, GGCX, GPAA1, GPR137B, GPR19, GTF2B, H3-5, HARBI1, HDX, HERC2P3, HJURP, HOXB8, IFNA10, IGF1R, IL18R1, IL9R, INSIG1, INTS1, IQGAP3, IRX4, ISL1, KCNK10, KCNV1,
KDELR2, KIF5A, KLHL18, KLHL20, KLHL5, KNTC1, KRT79, KSR1, LINC00299, LINC00301, LPGAT1, LRP1B, LTBR, MAN2C1, MAP1A, MAP2K5, MAP3K11, MAP4K2, MAPK11, MAPKAP1, MCM9, MED24, MEI4, MELK, MMS22L,
MNAT1, MOBP, MRPL27, MRPL28, MRTO4, MSRB3, MST1R, MT1F, MYO5C, MYT1L, NACA4P, NAMPT, NCAPG2, NDNF, NECAB2, NECAB3, NEK1, NEK2, NEMF, NF1, NIBAN3, NLRC3, NLRP6, NPY5R, NR2F2,
NR4A1, OPRD1, OR13C8, OR2L13, OR2L8, OR52B4, OR56A5, OSBPL8, PABPC1L, PATJ, PCDHGA2, PCDHGA4, PCSK4, PHETA2, PIGN, PKN3, PLCG2, PNPLA8, POLD1, PORCN, PPP1R27, PPP3R2, PRAG1, PRAMEF1, PRR3,
PRRG1, PTAR1, RAF1, RASGRP4, REPS1, RGPD8, RGS8, RIMBP3, RIT2, RNF24, RORB, RPH3AL, RPTOR, RXFP1, SAG, SENP3, SERPINB2, SHOX2, SHPRH, SIK1, SIVA1, SKIL, SLC16A7, SLC1A2, SLC25A17,
SLC25A35, SLC25A40, SLC27A3, SLC33A1, SLC35A2, SLC35B1, SLC35B4, SLC38A2, SLC61A1, SMC2, SMUG1, SOST, SPINK6, SPTA1, SRD5A3, SRP54, SRRM3, SS18L2, ST6GALNAC4, ST7, STAT2, STK16, STT3B, SV2C, SYCP2L,
SYT16, SYT5, TAF1C, TEC, TEN1, TESK1, TESK2, TIRAP, TMBIM6, TMEM138, TMEM147, TMEM14A, TMEM161A, TMEM229B, TMEM268, TMEM51-AS2, TOR4A, TRAT1, TRIM16L, TRIM31, TROAP, TTC32, TUBA4B, TUBG1, TUBGCP4,
TUBGCP6, TYK2, UBAC2, UBE2U, UBE3B, UNC93B1, VRK2, WIZ, XPA, XRCC3, ZAN, ZBED3, ZDHHC4, ZFP2, ZMAT5, ZMYND19, ZNF26, ZNF468, ZNF469, ZNF512, ZNF524, ZNF620, ZNF644, ZNF69, ZNF773,
ZNF98
